# regulation of insulin-like growth factor receptor signaling pathway

Organism: Macaca mulatta
Source: Gene Ontology annotations
Aspect: biological process
Evidence codes: IBA biological aspect of ancestor; IEA electronic annotation

Any process that modulates the frequency, rate or extent of insulin-like growth factor receptor signaling.

Genes annotated directly (1):
- ZFAND2B (zinc finger AN1-type containing 2B): involved in, IEA

Genes annotated directly: involved in, IBA (6):
IGFBP1, IGFBP2, IGFBP3, IGFBP4, IGFBP5, IGFBP6

Further genes annotated to more specific terms (7):
IGF1, NKX3-1, CILP, BMP2, BMP5, INPPL1, WNT1

Identifier: GO:0043567
Synonyms: regulation of IGF receptor signaling pathway; regulation of IGF receptor signalling pathway; regulation of insulin-like growth factor receptor signalling pathway
Parent terms: is a regulation of signal transduction
Regulates: regulates insulin-like growth factor receptor signaling pathway
Child terms with annotated genes: positive regulation of insulin-like growth factor receptor signaling pathway (2); negative regulation of insulin-like growth factor receptor signaling pathway (6)
